Basophilic leukemia
Homo sapiens, DisGeNET, all sources

UMLS: C0221292
Class: Neoplastic Process

Score below 0.1, mostly text-mined (32):
- OGA (O-GlcNAcase)
- CD63 (CD63 molecule)
- ACTB (actin beta)
- ALB (albumin)
- B2M (beta-2-microglobulin)
- CD36 (CD36 molecule (CD36 blood group))
- LTB4R (leukotriene B4 receptor)
- GATA1 (GATA binding protein 1)
- GTF2H1 (general transcription factor IIH subunit 1)
- HDC (histidine decarboxylase)
- IGHE (immunoglobulin heavy constant epsilon)
- IL4 (interleukin 4)
- IL17A (interleukin 17A)
- MYB (MYB proto-oncogene, transcription factor)
- NGF (nerve growth factor)
- NPY (neuropeptide Y)
- PRKG2 (protein kinase cGMP-dependent 2)
- PSMB8 (proteasome 20S subunit beta 8)
- PTPN12 (protein tyrosine phosphatase non-receptor type 12)
- CCL2 (C-C motif chemokine ligand 2)
- TAC1 (tachykinin precursor 1)
- TAP2 (transporter 2, ATP binding cassette subfamily B member)
- TNF (tumor necrosis factor)
- SNAP23 (synaptosome associated protein 23)
- HDAC3 (histone deacetylase 3)
- SQSTM1 (sequestosome 1)
- KHDRBS1 (KH RNA binding domain containing, signal transduction associated 1)
- NUP62 (nucleoporin 62)
- DCTN4 (dynactin subunit 4)
- GP6 (glycoprotein VI platelet)
- IL33 (interleukin 33)
- MRGPRX2 (MAS related GPR family member X2)
